Zc3hav1l
Mus musculus, miEAA, miRTarBase mature

microRNAs (15):
mmu-miR-5135, mmu-miR-759, mmu-miR-344d-3p, mmu-miR-1195, mmu-miR-124-3p, mmu-miR-139-5p, mmu-miR-3089-5p, mmu-miR-410-3p, mmu-miR-362-3p, mmu-miR-329-3p, mmu-miR-804, mmu-miR-344e-3p, mmu-miR-3082-5p, mmu-miR-546, mmu-miR-128-3p
